Organism: Mus musculus
Source: MSigDB 2026.2.Mm, Mammalian Phenotype Ontology

Members (15):
- Fem1a (fem 1 homolog a)
- Gt(ROSA)26Sor (gene trap ROSA 26, Philippe Soriano)
- Mcm2 (minichromosome maintenance complex component 2)
- Trp53 (transformation related protein 53)
- Smad4 (SMAD family member 4)
- Ap1m2 (adaptor protein complex AP-1, mu 2 subunit)
- Pten (phosphatase and tensin homolog)
- Stk11 (serine/threonine kinase 11)
- Prkdc (protein kinase, DNA activated, catalytic polypeptide)
- Msh2 (mutS homolog 2)
- Mvk (mevalonate kinase)
- Cdx2 (caudal type homeobox 2)
- Apc (APC, WNT signaling pathway regulator)
- Ahr (aryl-hydrocarbon receptor)
- Ppard (peroxisome proliferator activator receptor delta)

Set: MP_GASTROINTESTINAL_TRACT_POLYPS
abnormal tissue masses that protrude into the lumen of the gastrointestinal tract and are tethered to the wall of the gastrointestinal tract
Exact source: MP:0010352
